microRNA set: RNA import into nucleus (GO:0006404)
Species: Homo sapiens
Database: miEAA, GO Annotations indirect mature

microRNAs (65):
- hsa-let-7c-5p
- hsa-miR-1180-3p
- hsa-miR-1229-3p
- hsa-miR-1236-3p
- hsa-miR-125b-5p
- hsa-miR-128-3p
- hsa-miR-1285-3p
- hsa-miR-1296-5p
- hsa-miR-149-5p
- hsa-miR-181b-5p
- hsa-miR-205-3p
- hsa-miR-218-5p
- hsa-miR-222-3p
- hsa-miR-224-5p
- hsa-miR-2681-5p
- hsa-miR-30a-3p
- hsa-miR-30d-3p
- hsa-miR-30d-5p
- hsa-miR-30e-3p
- hsa-miR-3187-5p
- hsa-miR-320a-3p
- hsa-miR-33a-3p
- hsa-miR-3663-3p
- hsa-miR-369-3p
- hsa-miR-370-5p
- hsa-miR-374a-5p
- hsa-miR-374b-5p
- hsa-miR-375-3p
- hsa-miR-378a-5p
- hsa-miR-378g
- hsa-miR-4307
- hsa-miR-4314
- hsa-miR-4328
- hsa-miR-4455
- hsa-miR-4484
- hsa-miR-4486
- hsa-miR-4496
- hsa-miR-455-3p
- hsa-miR-4760-3p
- hsa-miR-484
- hsa-miR-5189-5p
- hsa-miR-524-3p
- hsa-miR-525-3p
- hsa-miR-548c-3p
- hsa-miR-5692b
- hsa-miR-5692c
- hsa-miR-5696
- hsa-miR-579-3p
- hsa-miR-581
- hsa-miR-612
- hsa-miR-615-3p
- hsa-miR-6500-3p
- hsa-miR-664a-3p
- hsa-miR-664b-3p
- hsa-miR-668-3p
- hsa-miR-6721-5p
- hsa-miR-6860
- hsa-miR-7-5p
- hsa-miR-744-5p
- hsa-miR-766-3p
- hsa-miR-8081
- hsa-miR-877-3p
- hsa-miR-9-5p
- hsa-miR-92a-3p
- hsa-miR-944
